ADNP-AS1
Homo sapiens, Enrichr library lncHUB lncRNA Co-Expression

Set type: genes whose expression correlates most with the named gene across public RNA-seq samples
Resource: https://amp.pharm.mssm.edu/lnchub/

Genes (100):
- ABHD18 (abhydrolase domain containing 18)
- AGO3 (argonaute RISC catalytic component 3)
- ANKAR (ankyrin and armadillo repeat containing)
- ANKRD61 (ankyrin repeat domain 61)
- ARL13A (ARF like GTPase 13A)
- BAZ2B (bromodomain adjacent to zinc finger domain 2B)
- C11orf65 (chromosome 11 open reading frame 65)
- CARF (calcium responsive transcription factor)
- CATSPER2 (cation channel sperm associated 2)
- CCDC14 (coiled-coil domain containing 14)
- CCDC66 (coiled-coil domain containing 66)
- CLHC1 (clathrin heavy chain linker domain containing 1)
- DMTF1 (cyclin D binding myb like transcription factor 1)
- DUSP28 (dual specificity phosphatase 28)
- EBLN2 (endogenous Bornavirus like nucleoprotein 2)
- EPM2AIP1 (EPM2A interacting protein 1)
- FAM184B (family with sequence similarity 184 member B)
- FAM76B (family with sequence similarity 76 member B)
- FSIP2 (fibrous sheath interacting protein 2)
- GCNT7 (glucosaminyl (N-acetyl) transferase family member 7)
- GLIPR1L1 (GLIPR1 like 1)
- GPR52 (G protein-coupled receptor 52)
- GPR82 (G protein-coupled receptor 82)
- INO80D (INO80 complex subunit D)
- IRAK1BP1 (interleukin 1 receptor associated kinase 1 binding protein 1)
- L3MBTL1 (L3MBTL histone methyl-lysine binding protein 1)
- LCOR (ligand dependent nuclear receptor corepressor)
- MBD5 (methyl-CpG binding domain protein 5)
- MSANTD2 (Myb/SANT DNA binding domain containing 2)
- N4BP2L2 (NEDD4 binding protein 2 like 2)
- NFAT5 (nuclear factor of activated T cells 5)
- NKTR (natural killer cell triggering receptor)
- NPIPB9 (nuclear pore complex interacting protein family member B9)
- OCLM
- PLEKHA3 (pleckstrin homology domain containing A3)
- PNISR (PNN interacting serine and arginine rich protein)
- POU2F1 (POU class 2 homeobox 1)
- POU5F2 (POU domain class 5, transcription factor 2)
- PP2D1 (protein phosphatase 2C like domain containing 1)
- PROX2 (prospero homeobox 2)
- PUS7L (pseudouridine synthase 7 like)
- RBM26 (RNA binding motif protein 26)
- RBM39 (RNA binding motif protein 39)
- RC3H1 (ring finger and CCCH-type domains 1)
- RFXAP (regulatory factor X associated protein)
- RNPC3 (RNA binding region (RNP1, RRM) containing 3)
- SCAI (suppressor of cancer cell invasion)
- SHPRH (SNF2 histone linker PHD RING helicase)
- SLC25A36 (solute carrier family 25 member 36)
- SMIM8 (small integral membrane protein 8)
- SPDYE1 (speedy/RINGO cell cycle regulator family member E1)
- SPDYE16 (speedy/RINGO cell cycle regulator family member E16)
- SPDYE2 (speedy/RINGO cell cycle regulator family member E2)
- SPDYE5 (speedy/RINGO cell cycle regulator family member E5)
- SPMIP2 (sperm microtubule inner protein 2)
- SREK1 (splicing regulatory glutamic acid and lysine rich protein 1)
- SUGT1 (SGT1 assembly cochaperone of MIS12 kinetochore complex)
- TAS2R13 (taste 2 receptor member 13)
- TAS2R14 (taste 2 receptor member 14)
- TAS2R19 (taste 2 receptor member 19)
- TAS2R20 (taste 2 receptor member 20)
- TAS2R30 (taste 2 receptor member 30)
- TAS2R4 (taste 2 receptor member 4)
- TAS2R46 (taste 2 receptor member 46)
- TAS2R50 (taste 2 receptor member 50)
- TEX12 (testis expressed 12)
- TMEM161B (transmembrane protein 161B)
- TRMT13 (tRNA methyltransferase 13)
- TYW5 (tRNA-yW synthesizing protein 5)
- UBE3D (ubiquitin protein ligase E3D)
- UBN2 (ubinuclein 2)
- UPF3A (UPF3A regulator of nonsense mediated mRNA decay)
- USP45 (ubiquitin specific peptidase 45)
- VMA21 (vacuolar ATPase assembly factor VMA21)
- WDR27 (WD repeat domain 27)
- YAF2 (YY1 associated factor 2)
- ZBTB26 (zinc finger and BTB domain containing 26)
- ZNF141 (zinc finger protein 141)
- ZNF207 (zinc finger protein 207)
- ZNF26 (zinc finger protein 26)
- ZNF326 (zinc finger protein 326)
- ZNF345 (zinc finger protein 345)
- ZNF493 (zinc finger protein 493)
- ZNF506 (zinc finger protein 506)
- ZNF518A (zinc finger protein 518A)
- ZNF519 (zinc finger protein 519)
- ZNF529 (zinc finger protein 529)
- ZNF546 (zinc finger protein 546)
- ZNF566 (zinc finger protein 566)
- ZNF660 (zinc finger protein 660)
- ZNF674 (zinc finger protein 674)
- ZNF708 (zinc finger protein 708)
- ZNF717 (zinc finger protein 717)
- ZNF780B (zinc finger protein 780B)
- ZNF782 (zinc finger protein 782)
- ZNF789 (zinc finger protein 789)
- ZNF800 (zinc finger protein 800)
- ZNF852 (zinc finger protein 852)
- ZNF891 (zinc finger protein 891)
- ZRANB2 (zinc finger RANBP2-type containing 2)
